# Drug Resistance

Organism: Homo sapiens
Source: Enrichr library PhenGenI Association 2021
Set type: genes mapped to variants associated with a trait
Resource: https://www.ncbi.nlm.nih.gov/gap/phegeni

Genes (207):
ABCA13, ABCD1P3, ABL1, ADAM29, ADGRB3, ADRA1A, AKAP8P1, ANKRD31, ARIH2P1, ARL2BPP4, ARL2BPP6, ASNSP1, ATP6V0E1P4, ATP6V1G1P7, BCHE, BICD1, BMP2, BMPR1AP2, C18ORF21, CA8, CCNG2, CCSER1, CD40, CDC14BL, CDH12,
CDH13, CDH2, CDH22, CDK15, CELF4, CLIC4P1, CNTLN, CNTNAP4, COL6A4P2, COX6CP4, CRBN, CSMD2, CYP2C8, DHFRP2, DHX35, DMXL1, DRD1, EBF4, EIF4EBP2P3, ENOX1, ETFA, FAM149B1P1, FARP1, FBXL17, FGD4,
FHIT, FOXB2, FSTL5, FTLP9, FZD7, GALNT18, GAPDHP37, GDAP1, GEN1, GOLGA8H, GRIA1, GSTA4, GSTA9P, GTSF1L, GUSBP1, HAND2-AS1, HMGN1P19, HSPE1P20, IFFO2, IGSF11, IL36G, IL37, IRX2-DT, JKAMPP1, KCTD8,
KIT, KLHL1, LINC00452, LINC00536, LINC01019, LINC01029, LINC01208, LINC01209, LINC02393, LOC100130458, LOC101927147, LOC101927579, LOC101928137, LOC101929258, LOC101929680, LOC730100, LRRTM4, MAP2K4, MDGA2, MICA, MIPEPP2, MIR378D2, MIR4272, MIR4318, MIR4510,
MIR4785, MIR548AD, MIR548F1, MIR5681A, MIR6891, MIR8062, MIR8063, MORF4, MRPS35P1, MRPS36P1, MSGN1, MTRNR2L5, N4BP1, NEDD4L, NELL1, NFIA, NMTRS-TGA3-1, PABPC1P13, PAWRP1, PAX7, PCA3, PDCL3P1, PDCL3P4, PDGFRA, PDLIM1P3,
PGBD4P8, PHACTR3, PLBD1, POU3F2, PSMA4, PSMB3P1, PSMD7, PTMAP2, PTPRD, PTPRE, PTPRN2, RAB2A, RAN, RAPGEF1, RCHY1, RIPK2, RIT2, RNA5SP208, RNA5SP272, RNA5SP397, RNF115, RNF126P1, RNU7-53P, RPL19P1, RPL21P24,
RPL23AP38, RPL23AP39, RPL24, RPL31P55, RPL34P25, RPL39P10, RPL4P6, RPS14P7, RPS15P8, RPS26P13, RPS26P51, RPSAP56, SALL3, SCN1A, SCPEP1, SGMS1, SLC10A2, SLC25A5P2, SLC67A2, SLC6A11, SLITRK3, SMIM21, SNX18P27, SORL1, SPSB1,
SRD5A1, STARD3NL, STX18-AS1, STX2, SUCLA2P2, SUCLG2, SUMF1, SUMO2P2, SV2B, TANK, TCP1P3, TENM3, TFDP1P1, THADA, TMEM106B, TMEM114, TMEM67, TMT1B, TOP1, TOX2, TRAPPC9, TRC-ACA1-1, TRPS1, TRY-GTA12-1, TSEN2P1,
TTC4P1, UBR4, UCK1, VPS13C, WWOX, ZNF175, ZNF516
